Set: chromosomal
Species: Homo sapiens
Database: Harmonizome dataset Phosphosite Textmining Biological Term Annotations
Set type: biological term
Association: protein-biological term associations by occurrence of biological term in abstracts of publications describing phosphosite on protein
Measurement: association by text-mining

Genes (150):
- ADD1 (adducin 1)
- AICDA (activation induced cytidine deaminase)
- AKT1 (AKT serine/threonine kinase 1)
- ALK (ALK receptor tyrosine kinase)
- APBB2 (amyloid beta precursor protein binding family B member 2)
- ATF1 (activating transcription factor 1)
- ATM (ATM serine/threonine kinase)
- AURKA (aurora kinase A)
- AURKB (aurora kinase B)
- AURKC (aurora kinase C)
- BAD (BCL2 associated agonist of cell death)
- BCL6 (BCL6 transcription repressor)
- BID (BH3 interacting domain death agonist)
- BIRC5 (baculoviral IAP repeat containing 5)
- BRCA1 (BRCA1 DNA repair associated)
- BRCA2 (BRCA2 DNA repair associated)
- BUB1 (BUB1 mitotic checkpoint serine/threonine kinase)
- BUB1B (BUB1 mitotic checkpoint serine/threonine kinase B)
- CABS1 (calcium binding protein, spermatid associated 1)
- CBX1 (chromobox 1)
- CBX3 (chromobox 3)
- CBX5 (chromobox 5)
- CDC25C (cell division cycle 25C)
- CDC6 (cell division cycle 6)
- CDCA2 (cell division cycle associated 2)
- CDCA5 (cell division cycle associated 5)
- CDCA8 (cell division cycle associated 8)
- CDK1 (cyclin dependent kinase 1)
- CDKN1B (cyclin dependent kinase inhibitor 1B)
- CEBPA (CCAAT enhancer binding protein alpha)
- CENPA (centromere protein A)
- CENPE (centromere protein E)
- CENPT (centromere protein T)
- CENPU (centromere protein U)
- CETN2 (centrin 2)
- CHEK1 (checkpoint kinase 1)
- CHEK2 (checkpoint kinase 2)
- CHMP4C (charged multivesicular body protein 4C)
- CREB1 (cAMP responsive element binding protein 1)
- CREM (cAMP responsive element modulator)
- CTNNB1 (catenin beta 1)
- CTNND1 (catenin delta 1)
- CUEDC2 (CUE domain containing 2)
- CYP17A1 (cytochrome P450 family 17 subfamily A member 1)
- DAXX (death domain associated protein)
- DCLRE1C (DNA cross-link repair 1C)
- DEK (DEK proto-oncogene)
- DOK1 (docking protein 1)
- DSN1 (DSN1 component of MIS12 kinetochore complex)
- DVL2 (dishevelled segment polarity protein 2)
- DYNC1I2 (dynein cytoplasmic 1 intermediate chain 2)
- EPAS1 (endothelial PAS domain protein 1)
- ESPL1 (extra spindle pole bodies like 1, separase)
- ESR1 (estrogen receptor 1)
- ETV6 (ETS variant transcription factor 6)
- EWSR1 (EWS RNA binding protein 1)
- FHIT (fragile histidine triad diadenosine triphosphatase)
- FOXO3 (forkhead box O3)
- FOXO6 (forkhead box O6)
- FUS (FUS DNA/RNA binding protein)
- GPSM2 (G protein signaling modulator 2)
- GRB2 (growth factor receptor bound protein 2)
- GSK3B (glycogen synthase kinase 3 beta)
- H1-4 (H1.4 linker histone, cluster member)
- H2AC13 (H2A clustered histone 13)
- H2AX (H2A.X variant histone)
- H3-3A (H3.3 histone A)
- H3-3B (H3.3 histone B)
- H3C1 (H3 clustered histone 1)
- HDAC4 (histone deacetylase 4)
- HMGA1 (high mobility group AT-hook 1)
- HMGB1 (high mobility group box 1)
- HMGN1 (high mobility group nucleosome binding domain 1)
- HMGN2 (high mobility group nucleosomal binding domain 2)
- INCENP (inner centromere protein)
- IRF3 (interferon regulatory factor 3)
- JAK2 (Janus kinase 2)
- JUN (Jun proto-oncogene, AP-1 transcription factor subunit)
- LIMK1 (LIM domain kinase 1)
- LIMK2 (LIM domain kinase 2)
- MAD2L1 (mitotic arrest deficient 2 like 1)
- MAK (male germ cell associated kinase)
- MAP2K1 (mitogen-activated protein kinase kinase 1)
- MAPK1 (mitogen-activated protein kinase 1)
- MAPK14 (mitogen-activated protein kinase 14)
- MAPK3 (mitogen-activated protein kinase 3)
- MAPKAPK5 (MAPK activated protein kinase 5)
- MTOR (mechanistic target of rapamycin kinase)
- MYC (MYC proto-oncogene, bHLH transcription factor)
- NBN (nibrin)
- NCAPG (non-SMC condensin I complex subunit G)
- NDC80 (NDC80 kinetochore complex component)
- NEUROG2 (neurogenin 2)
- NINL (ninein like)
- NME1 (NME/NM23 nucleoside diphosphate kinase 1)
- NR4A1 (nuclear receptor subfamily 4 group A member 1)
- NTRK1 (neurotrophic receptor tyrosine kinase 1)
- PAX3 (paired box 3)
- PBK (PDZ binding kinase)
- PGR (progesterone receptor)
- PLK1 (polo like kinase 1)
- POLR2A (RNA polymerase II subunit A)
- PPP2CA (protein phosphatase 2 catalytic subunit alpha)
- PRC1 (protein regulator of cytokinesis 1)
- PRKAA1 (protein kinase AMP-activated catalytic subunit alpha 1)
- PRKDC (protein kinase, DNA-activated, catalytic subunit)
- PTEN (phosphatase and tensin homolog)
- PTK2 (protein tyrosine kinase 2)
- RAB34 (RAB34, member RAS oncogene family)
- RAD17 (RAD17 checkpoint clamp loader component)
- RAD50 (RAD50 double strand break repair protein)
- RAD9A (RAD9 checkpoint clamp component A)
- RAF1 (Raf-1 proto-oncogene, serine/threonine kinase)
- RAG2 (recombination activating 2)
- RB1 (RB transcriptional corepressor 1)
- RBBP8 (RB binding protein 8, endonuclease)
- RCC1 (regulator of chromosome condensation 1)
- RPA2 (replication protein A2)
- RPS6 (ribosomal protein S6)
- RPTOR (regulatory associated protein of MTOR complex 1)
- SET (SET nuclear proto-oncogene)
- SFPQ (splicing factor proline and glutamine rich)
- SGO1 (shugoshin 1)
- SHC1 (SHC adaptor protein 1)
- SMARCC2 (SWI/SNF related BAF chromatin remodeling complex subunit C2)
- SMARCD3 (SWI/SNF related BAF chromatin remodeling complex subunit D3)
- SMC1A (structural maintenance of chromosomes 1A)
- SMC3 (structural maintenance of chromosomes 3)
- SPIN1 (spindlin 1)
- SRC (SRC proto-oncogene, non-receptor tyrosine kinase)
- STAG2 (STAG2 cohesin complex component)
- STAT5A (signal transducer and activator of transcription 5A)
- STAT5B (signal transducer and activator of transcription 5B)
- TAB1 (TGF-beta activated kinase 1 (MAP3K7) binding protein 1)
- TACC3 (transforming acidic coiled-coil containing protein 3)
- TAL1 (TAL bHLH transcription factor 1, erythroid differentiation factor)
- TLK1 (tousled like kinase 1)
- TLX1 (T cell leukemia homeobox 1)
- TNP2 (transition protein 2)
- TOPBP1 (DNA topoisomerase II binding protein 1)
- TP53 (tumor protein p53)
- TP53BP1 (tumor protein p53 binding protein 1)
- TRIM28 (tripartite motif containing 28)
- TSPYL2 (TSPY like 2)
- TTK (TTK protein kinase)
- WWOX (WW domain containing oxidoreductase)
- XRCC1 (X-ray repair cross complementing 1)
- YBX1 (Y-box binding protein 1)
- ZBTB16 (zinc finger and BTB domain containing 16)
- ZC3HC1 (zinc finger C3HC-type containing 1)
